Set: Motor Cortex-cross-species cluster-Layer 6 Glutamatergic Neuron, Corticothalamic-Projecting 1
Species: Homo sapiens
Database: Enrichr library Azimuth 2023
Set type: marker genes of a cell type
Resource: https://azimuth.hubmapconsortium.org/

Genes (9):
- ASTN2 (astrotactin 2)
- SEMA5A (semaphorin 5A)
- ENTREP2 (endosomal transmembrane epsin interactor 2)
- SPON1 (spondin 1)
- VWA2 (von Willebrand factor A domain containing 2)
- KL (klotho)
- ABO (ABO, alpha 1-3-N-acetylgalactosaminyltransferase and alpha 1-3-galactosyltransferase)
- LGR6 (leucine rich repeat containing G protein-coupled receptor 6)
- GALNT17 (polypeptide N-acetylgalactosaminyltransferase 17)
